Organism: Mus musculus
Source: miEAA, NPInter precursor

microRNAs (2):
mmu-mir-132, mmu-mir-212

microRNA set: Tia1
